Organism: Homo sapiens
Source: Human Phenotype Ontology gene annotations

Genes with this phenotype in their diseases (3):
- LMNB1 (lamin B1): Adult-onset autosomal dominant leukodystrophy (ORPHA:99027, frequent)
- POLR3A (RNA polymerase III subunit A): Tremor-ataxia-central hypomyelination syndrome (ORPHA:447896, frequent)
- COQ2 (coenzyme Q2, polyprenyltransferase): Multiple system atrophy, cerebellar type (ORPHA:227510, frequent); Multiple system atrophy, parkinsonian type (ORPHA:98933, frequent)

Phenotype: Autonomic bladder dysfunction
Abnormal bladder function (increased urge or frequency of urination or urge incontinence) resulting from abnormal functioning of the autonomic nervous system.
Identifier: HP:0005341
Parent terms: is a Abnormal autonomic nervous system physiology
